# neurogenic placode

Organism: Danio rerio
Source: FishEnrichr library Phenotype GeneRIF Predicted zscore
Set type: genes predicted for the term from their co-expression with genes already linked to it

Genes (114):
actl6a, ajuba, akap12b, alcamb, amotl2a, apela, arf1, asb11, bmp2b, bmp7a, bms1, ccnd1, cdkn1ca, cdt1, cdx4, cers2b, csad, ctcf, cxcr4a, cyp26a1, dbt, ddx27, ddx39ab, dhx16, dkc1,
dlc, dld, dvl2, e2f7, efnb2b, elavl1a, esco2, etv4, etv5b, ewsr1a, ezh2, fbl, fgfr1a, foxa3, foxi1, fzd7a, fzd7b, gar1, gata6, gpc4, gsc, gspt1l, has2, hcfc1a, hdac1,
her1, her7, her8a, hes3, hes6, hspb1, id1, igf2bp1, irx7, kri1, leo1, lfng, lft1, metap2b, mttp, mych, nanog, ncaph, nipblb, nog1, nom1, nop10, nucleolin, nusap1, otx2a,
panx1a, pcdh18b, pes1, pnn, pou5f3, prdm14, prim1, prps1a, rac1a, rad21a, rax, rbmx, ror2, ruvbl2, ryk, sae1, sall4, selenoh, sfrp1a, slc43a1a, smarca4a, smo, snai1a, snu13b, snw1,
sox11a, sox11b, ssrp1a, stm, tbx16, tdgf1, tp53, vangl2, vgll4l, vox, vrtn, wnt5b, yap1, ybx1
